Pathway: protein kinase C (PKC) signaling pathway
Species: Rattus norvegicus
Database: Rat Genome Database Pathway Ontology annotations
Description: Protein kinase C constitutes a family of serine/threonine kinases activated by diacylglycerol (DAG) and calcium whose signal transduction plays important roles in many cellular processes. Ligand-activated G protein-coupled receptors, via the Galphaq pathway, stimulate phospholipase C, which cleaves PIP2 into DAG and IP3. IP3 promotes calcium release.
Identifier: PW:0000840
Parent terms: is a signaling pathway involving second messengers; is a serine/threonine-specific kinase mediated signaling pathway
Evidence codes: IMP mutant phenotype; ISO sequence orthology

Genes annotated directly (32):
- Rack1 (receptor for activated C kinase 1): ISO PMID:18491053
- Ldb3 (LIM domain binding 3): ISO PMID:15380937; ISO PMID:18491053
- Pard6a (par-6 family cell polarity regulator alpha): ISO PMID:16525119
- Rasa1 (RAS p21 protein activator 1): IMP PMID:7588705
- Prkcb (protein kinase C, beta): ISO PMID:19934406
- Prkci (protein kinase C, iota): ISO PMID:16525119; ISO PMID:19934406
- Prkcd (protein kinase C, delta): ISO PMID:19934406
- Pick1 (protein interacting with PRKCA 1): ISO PMID:18491053
- Prkce (protein kinase C, epsilon): ISO PMID:19934406
- Phlpp2 (PH domain and leucine rich repeat protein phosphatase 2): ISO PMID:18511290
- Fscn1 (fascin actin-bundling protein 1): ISO PMID:15380937
- Pard6b (par-6 family cell polarity regulator beta): ISO PMID:16525119
- Phlpp1 (PH domain and leucine rich repeat protein phosphatase 1): IMP PMID:20819118; ISO PMID:18511290
- Prkca (protein kinase C, alpha): ISO PMID:19934406
- Pcnt (pericentrin): ISO PMID:15380937
- Prkcz (protein kinase C, zeta): IMP PMID:20570724; ISO PMID:16525119; ISO PMID:19934406
- Hsp90aa1 (heat shock protein 90 alpha family class A member 1): ISO PMID:19934406
- Pdpk1 (3-phosphoinositide dependent protein kinase-1): ISO PMID:19934406
- Btk (Bruton tyrosine kinase): ISO PMID:15380937
- Copb1 (coat protein complex I subunit beta 1): ISO PMID:18491053
- Plcb1 (phospholipase C beta 1): ISO PMID:17524618
- Cdc37 (cell division cycle 37, HSP90 cochaperone): ISO PMID:19934406
- Plcb3 (phospholipase C beta 3): ISO PMID:17524618
- Fyn (FYN proto-oncogene, Src family tyrosine kinase): ISO PMID:15380937
- Lck (LCK proto-oncogene, Src family tyrosine kinase): ISO PMID:15380937
- Plcb2 (phospholipase C, beta 2): ISO PMID:17524618
- Plcb4 (phospholipase C, beta 4): ISO PMID:17524618
- Prkch (protein kinase C, eta): IMP PMID:9677361; ISO PMID:19934406
- Prkcg (protein kinase C, gamma): ISO PMID:19934406
- Prkcq (protein kinase C, theta): ISO PMID:19934406
- Pard3 (par-3 family cell polarity regulator): ISO PMID:16525119
- Pard6g (par-6 family cell polarity regulator gamma): ISO PMID:16525119
